# lysosomal membrane (GO:0005765)

Organism: Caenorhabditis elegans
Source: WormEnrichr library GO Cellular Component AutoRIF
Set type: genes linked to the term through PubMed papers that mention both

Genes (64):
- abu-1 (Activated in Blocked Unfolded protein response)
- agef-1 (SEC7 domain-containing protein)
- alx-1 (Apoptosis-linked gene 2-interacting protein X 1)
- arl-8 (ADP-ribosylation factor-like protein 8B)
- atad-3 (ATPase family AAA domain-containing protein 3)
- catp-5 (Cation-transporting ATPase;Cation-transporting ATPase catp-5)
- catp-6 (Cation-transporting ATPase 13A3;Cation-transporting P-type ATPase N-terminal domain-containing protein;putative cation-transporting ATPase catp-6)
- catp-7 (Cation-transporting ATPase)
- cav-1 (Caveolin;Caveolin-1)
- cdr-1 (CaDmium Responsive)
- ced-10 (Ras-related protein ced-10)
- cln-3.1 (Battenin)
- cln-3.2 (Battenin)
- cln-3.3 (Battenin)
- cpl-1 (Cathepsin L-like)
- cup-5 (Polycystin cation channel PKD1/PKD2 domain-containing protein)
- daf-16 (Forkhead box protein O)
- daf-2 (Insulin-like receptor subunit beta;Protein kinase domain-containing protein;receptor protein-tyrosine kinase)
- daf-3 (Smad protein daf-3)
- did-2 (Charged multivesicular body protein 1b)
- dli-1 (Dynein light intermediate chain)
- dyn-1 (Dynamin)
- egl-4 (cGMP-dependent protein kinase;cGMP-dependent protein kinase egl-4)
- ego-2 (BRO1 domain-containing protein)
- epg-6 (Ectopic P granules protein 6)
- exp-1 (Gamma-aminobutyric acid receptor exp-1)
- gana-1 (Alpha-galactosidase)
- glb-1 (Globin-like protein)
- glo-1 (Ras-related protein Rab)
- glo-4 (X-linked retinitis pigmentosa GTPase regulator homolog)
- hal-3 (uncharacterized protein)
- hsp-4 (Endoplasmic reticulum chaperone BiP homolog;Heat shock 70 kDa protein D)
- ina-1 (Integrin alpha ina-1)
- ipla-2 (Intracellular phospholipase A2)
- lgg-1 (Protein lgg-1)
- lgg-2 (Protein lgg;Protein lgg-2)
- lmp-1 (LAMP family protein lmp-1)
- lmp-2 (Lysosome-associated membrane glycoprotein 5)
- lov-1 (Location of vulva defective 1)
- mev-1 (Succinate dehydrogenase cytochrome b560 subunit, mitochondrial)
- mrp-4 (Multidrug resistance-associated protein 1)
- nhr-49 (NR LBD domain-containing protein;Nuclear hormone receptor family member nhr-49)
- nhr-80 (Nuclear hormone receptor family member nhr-80)
- rab-5 (small monomeric GTPase)
- rab-7 (Ras-related protein Rab-7a)
- rabx-5 (Rab5 GDP/GTP exchange factor)
- ric-19 (Resistance to inhibitors of cholinesterase protein 19)
- rme-8 (J domain-containing protein)
- scav-3 (Sensory neuron membrane protein 2)
- sel-1 (S5 DRBM domain-containing protein)
- snx-6 (PX domain-containing protein;Sorting nexin/Vps5-like C-terminal domain-containing protein)
- spin-1 (Major facilitator superfamily (MFS) profile domain-containing protein)
- T22D1.2
- tbc-8 (Rab GTPase-activating protein tbc-8)
- unc-46 (Lysosome-associated membrane glycoprotein 5)
- unc-47 (Vesicular GABA transporter)
- usp-50 (ubiquitinyl hydrolase 1)
- vab-3 (Paired box protein 6 homolog)
- vps-16 (Vacuolar protein sorting-associated protein 16 homolog)
- vps-34 (Phosphatidylinositol 3-kinase catalytic subunit type 3)
- vps-41 (Vacuolar protein sorting-associated protein 41 homolog)
- wdr-46 (WD repeat-containing protein 46)
- wht-6 (ABC transporter domain-containing protein)
- xbp-1 (X-box-binding protein 1)
